Organism: Saccharomyces cerevisiae
Source: YeastEnrichr library GO Biological Process 2018
Set type: genes annotated to a Gene Ontology biological process

Genes (9):
- ARV1 (sterol homeostasis protein ARV1)
- AUS1 (ATP-binding cassette sterol transporter AUS1)
- CLA4 (serine/threonine protein kinase CLA4)
- PDR11 (ATP-binding cassette multidrug transporter PDR11)
- PDR12 (ATP-binding cassette multidrug transporter PDR12)
- PDR18 (ATP-binding cassette multidrug transporter PDR18)
- SKM1 (putative serine/threonine protein kinase SKM1)
- SNQ2 (ATP-binding cassette transporter SNQ2)
- STE20 (mitogen-activated protein kinase kinase kinase kinase STE20)

Gene list: sterol import (GO:0035376)
